Organism: Mus musculus
Source: Enrichr library Mouse Gene Atlas
Set type: genes expressed above or below average in a tissue or tissue sample
Resource: http://biogps.org/downloads/

Genes (354):
1200016E24RIK, 1600029I14Rik, 1810010H24Rik, 2410004I01Rik, 2610028H24Rik, 4833411I10Rik, 5033430J17RIK, 5430404G13Rik, 5430414B12Rik, 6030442H21Rik, 6230424C14Rik, AA986860, Abca3, Ace, Acer2, Ackr2, Acoxl, Acvrl1, Adamts10, Adamts15, Adamts8, Adamtsl2, Adamtsl4, Adcy4, Adgrf5,
Adgrg6, Adgrl4, Adrb2, Afap1l1, Ager, Agr3, AI429363, Akap5, Aldh1a1, Anks1, Apln, Aplnr, Arap3, Arhgap31, Arhgef12, Arhgef15, Arhgef26, Arl4d, Atp7b, Atp8a1, AU017263, AU021034, AU021092, AU040972, B130024G19Rik,
B430105G09Rik, B4galt4, BC020535, BC028528, Bcam, Bcl6b, Bend7, Bicd2, Bmp5, Bmp6, Bmpr2, Bpifa1, C1qtnf7, C230072F16Rik, C79607, Calcrl, Caskin2, Cav2, Cavin2, Cbr2, Ccdc141, Ccl17, Cd93, Cdc42ep1, Cdc42ep4,
Cdh5, Cdhr3, Cemip2, Chi3l1, Cldn18, Cldn5, Clec14a, Clec1a, Clic3, Clic5, Col13a1, Col4a3, Cpm, Ctdspl, Cttnbp2nl, Cxcl15, Cyp1a1, Cyp26b1, Cyp2b10, Cyp2f2, Cyth3, Cytl1, Cyyr1, Dennd3, Dlc1,
Dll1, Dll4, Dnah5, Dock6, Dock9, Dram1, Drc12, Dusp7, Ece1, Ecm2, Ecscr, Ednra, Efnb1, Efnb2, Egfl7, Egflam, Ehd2, Ehd4, Elovl1, Emp2, Eng, Entrep1, Epas1, Ephb4, Erg,
Esam, Fam110d, Fam162b, Fendrr, Fgd5, Fhod1, Fibin, Flt1, Flt4, Fmo1, Fmo2, Fmo3, Foxf1, Foxf2, Galnt18, Garre1, Gja4, Gm10700, GM3426, Gng11, Gpihbp1, Gpr146, Gprc5a, Gprc6a, Grk5,
Gsn, Gucy1a1, Hc, Hdac7, Hecw2, Heg1, Heyl, Higd1b, Hmcn1, Hopx, Hoxa5, Hpgd, Hs2st1, Hspa12b, Hyal2, Icam2, Ift54, Inmt, Ism1, Itga1, Itga8, Itgb1, Jcad, Kank3, Kctd10,
Kdr, Kif13a, Kitl, Klf2, Klhl5, Lama3, Ldb2, Lgi3, Limch1, Lmo7, LOC100503961, LOC100504898, LOC545261, LOC552901, Lpcat1, Lpin2, Lrrn4, Lrp4, Lrrc74b, Ltbp4, Lyve1, Macf1, Mal2, Mbd1, Mbip,
Mcc, Mettl24, Mfap4, Mgp, Mid2, Misp3, Ms4a4d, Mtcl2, Mtus1, Mxd4, Mxra8, Myct1, Myo1b, Nckap5, Ndnf, Ndst1, Nebl, Nectin3, Nek5, Nherf2, Nhlrc2, Nkd1, Nkx2-1, Nostrin, Notch3,
Notch4, Npnt, Npr3, Nrp1, Ntn4, Numb, Pakap, Pard3b, Pcolce2, Pdgfb, Pdgfra, Pdzd2, Pecam1, Phactr2, Phaf1, Plcb4, Pltp, Plvap, Podxl, Ppm1f, Prdx6, Prelp, Prex2, Prickle1, Prx,
Ptgfrn, Ptprb, Ptprm, Pxdc1, Tns1, Ramp2, Rapgef5, Rasgrf2, Rasip1, Ripor1, Ripply3, Rnase4, Rnf144a, Rnf215, Robo4, Rsph4a, Rtkn2, S1pr1, Samsn1, Saxo2, Scarf2, Scgb1a1, Scgb3a1, Scgb3a2, Scn7a,
Scnn1a, Scnn1b, Scnn1g, Scube2, Sec14l3, Selenbp1, Sema3c, Sema3e, Sema3f, Sema3g, Sema6a, Sema6d, Sftpa1, Sftpb, Sftpc, Sftpd, Sh2d3c, She, Shroom3, Slc10a6, Slc34a2, Slc39a8, Slc43a3, Slc6a2, Slco2a1,
Slco4c1, Smad6, Smurf2, Snx25, Socs2, Sod3, Sorbs3, Sox13, Sox18, Sox7, Spag16, Specc1l, Spef1, Sptbn1, Sptlc2, Stard13, Stard8, Stard9, Stmnd1, Tbx2, Tbx4, Tbx5, Tcf21, Tek, Thbd,
Thbs3, Thsd1, Tie1, Tmcc3, Tmem100, Tmem204, Tmem212, Tmem243, Tmem50b, Tmt1a, Tnfsf10, Tnfsf13b, Tns2, Togaram2, Trim16, Trim8, Tsc22d3, Tspan11, Tspan18, U46068, Ushbp1, Vegfa, Vwf, Wdr45, Wfdc2,
Wwtr1, X99384, Zbtb16, Zdhhc3

Gene set: lung
